# Progenitor cells, Liver

Organism: Mus musculus
Source: singleCellBase
Tissue: Liver

Markers, PMID 33208554 (2):
Gata6, Yap1

Subtypes: Bipotent liver progenitors
Papers: Single-cell omics analysis reveals functional diversification of hepatocytes during liver regeneration
